pontine reticular formation, right
Homo sapiens, Harmonizome dataset Allen Brain Atlas Adult Human Brain Tissue Gene Expression Profiles

Set type: tissue
Association: gene-tissue associations by differential expression of gene across tissues
Measurement: gene expression by microarray

High expression (580):
LINC00260, RAVER1, IFNAR1, PRPF40B, ST13P2, CDK11B, SLC6A4, ISY1, TPH2, KCNE1, PTPRD, DEFB128, YDJC, FEV, KRTAP5-9, EIF3J, OR5T3, LINC00442, LOC727803, MED28, HASPIN, GTPBP4, CHD6, GAPDH, NKX2-8,
LINC02897, ST13, SPRR1B, ZBTB26, RPS26, LOC439951, MYOD1, INPP5F, OR2T12, LOC389842, ARPIN, LYAR, RBM34, KISS1R, F13A1, CLDN22, TCEAL4, TP53TG5, ST13P1, SUGT1P1, GPR37, SLC12A6, MGC72080, FTSJ3, SPOCK2,
PCYT1A, SLC34A3, NXPH2, TCHP, TRIM40, WBP11, CYP4A11, KIR3DL1, YWHAG, PALS1, TMEM117, BHLHE23, MIR646HG, FAM13C, YWHAEP5, NGF, FHOD3, FUT3, COL6A5, FSCB, DDC, COX6C, CRYBA2, LOC441454, HMGB3P6,
H6PD, GIGYF2, NTN1, KRTAP13-4, FAM184B, PFDN2, PGM3, CCDC152, MORC1, GATA3, MYBL1, DRD5, MFNG, FN3K, MRGPRG-AS1, ZNF592, DUX4L3, RETSAT, TTLL7, OR6X1, CTSLP6, SOS1, CYP3A7, AQP8, CELA2A,
DAXX, ZNF503, GOLGA7, TTTY3B, TRPV5, DHFR2, INSYN2B, KIAA1958, KCTD7, INPP1, FTHL17, RAB42, NOB1, SLC43A2, ADAM29, ARTN, FAM120C, ISX, HMGCS2, TBX6, DEFB124, CIMAP1D, TMSB4Y, NPBWR1, FAM199X,
CETP, CSDE1, NDST4, CWC15, UBE2L3, LOC284072, LINC00652, RAB30, ZNF565, ACTR2, HECTD3, CILP, SNX1, LMX1B, GPHA2, LOC644422, GLTP, USP54, SETSIP, EEF1B2, RTN3, EPM2A, OR6Q1, CFAP221, NLRP11,
OTUD6B, LY9, GUSBP1, GGT3P, LENG1, SHROOM1, ATP1B4, F2RL1, EGLN3, RRBP1, SPTLC2, ALKAL1, CUBN, PSME1, H2AX, ACIN1, PHF6, OTP, ARHGAP23, LENEP, DLL4, OLMALINC, HMX3, HBP1, CT45A6,
WDR43, WHRN, LSG1, TMEM171, EIF4BP3, EVI5, ZNF146, RAB6C, LOC393078, ZNF812P, KLK14, QKI, MAGEB16, NEUROG3, MTRR, TMEM132C, UBXN4, ZFP41, WDR75, NKAPL, OTUD7B, KIAA1328, EPB42, URAD, EQTN,
TMEM95, MMEL1, HDGF, SCTR, ZDHHC6, FKBP4, SYCE1L, KCNS3, GRM8, CXCL11, OR5L2, ZNF580, SERF1B, EPB41L4A-AS2, H4C9, PIK3C2B, EVI2A, UEVLD, EPCIP, RTL4, LOC643387, ARHGEF15, FOXO4, C2orf66, ARHGEF35,
THSD7B, CAT, PHF12, SCGB1A1, MAP1LC3BP1, FAM186B, OR52R1, DTD2, DNAJB11, GPR12, ANXA2R, GSTA2, PIGC, HMGB3P27, THBS2, AQP7P1, ZNF746, CALCOCO2, NOP14-AS1, BLZF1, SLC6A15, ZNF766, PTMA, BEND6, USP38,
TOM1, LOC389705, MFSD6, C9orf78, KLHL29, CRIPTO3, CHMP4C, AJM1, CYP11B1, CCDC43, DSTNP3, ADSS2, HMGB1P1, C17orf75, TARS3, BICRA, BRD7P3, SLC19A3, TRIM29, TPTEP1, PDCD6IP, MIR100HG, FAM124A, YES1, PXK,
ZFPM1, TAF1, MGC16275, KANK4, KRTAP19-8, GALNT6, GRPEL1, DNM2, KRTAP5-8, PTGES2-DT, SLC22A23, C6orf15, BTBD18, MTMR9LP, INTS5, DESI1, ATP1B1, VAMP5, GOLGA2P11, TCHH, RASGEF1B, AMIGO2, IRX2, TRIM16L, SNRPGP15,
DIPK1A, MTIF2, NDUFAF2, SLC20A2, VSTM4, LOC729088, COMP, MCHR2-AS1, LRRC8E, HSD17B7P2, SIPA1L2, UBE2NL, RNPS1, LOC400750, CTRB1, FRMD4B, THBS1, STRADA, FAXDC2, DNAJC9, PRR4, NXF3, CAVIN2, LOC728024, PCDH12,
REEP3, HOXB13, ICOSLG, HEATR5A, ZNF688, C21orf91, S1PR5, TMEM120A, TMSB4XP8, ZFYVE16, SMARCE1, TMEM151A, TWSG1, TSGA10IP, LDHAL6A, HOXA4, ZMAT3, FOXA2, HCCAT5, TCF12, RECQL, OS9, SLC18A2, HSPD1, PRIMA1,
CINP, BMPR2, ADM2, ASTL, C8orf74, SC5D, TMEM14EP, C9orf85, ENPP2, KPRP, IFNA1, PCYT1B, FNTA, NCAPD2, TMEM119, SLC39A7, NXPH1, R3HDML, OTOP2, SOX2-OT, KLF14, STX4, TRPV6, PARP4, RNF130,
UBE2O, SLC6A3, KCNJ4, NCF4, HOXB3, SPCS2, TAF3, SSB, PTGES3, KRTAP4-1, FAM215A, FAM43A, ATP5PB, UQCRQ, HS3ST5, NHERF2, HUWE1, IKZF5, LOC342541, TPM3P9, LOC646513, CDH19, TMEM187, CLDN11, BTBD8,
COX8C, MUSK, FTH1P20, TMEM277P, DYNC1I2, SET, DMRT2, SPATA2L, KIF20A, ATAD3C, MESP2, SELENOP, CCP110, CHRM5, CRABP1, STYXL2, HEMK2, TPT1, C2CD4B, HMGB1P16, PTPN22, CD3D, DPY19L4, SDAD1, ERLN,
EIF5AL1, EPB41L4A, SIM2, AZU1, TRIM42, BMP5, ARMH4, ZNF252P, SLC46A1, RAB2B, CRIPTO, SLC38A3, CHURC1, KLK9, VAX2, HOXA3, CEP97, HAGLR, BCAS1, SSTR3, KDSR, C18orf54, LOC441601, WBP11P1, MAFG-AS1,
KCNC4, ST3GAL6, HIP1, SPANXB1, TF, LHB, TRADD, GOLGA8EP, TRPM6, MRPS28, ODAPH, PIGT, FATE1, KNOP1, PROP1, BTNL8, BCAM, SPMIP9, CASKIN2, SMCR5, TTBK2, TXLNG, PPIAP26, DCUN1D1, FRMD5,
TRAF1, EIF3H, LINC00205, BMP2, OR10G2, MAGEB1, TMEM175, KRTAP12-1, SIRPD, OMG, PDCL3P4, OR8U9, ZBTB40, AVP, CDC42EP2, CEP104, POLR2F, IRX4, EXOC6B, ABRAXAS1, MTMR10, BAG2, TLL2, CENPQ, TNFRSF8,
LOC646050, ZNF707, PCP4L1, PRRG4, BORCS5, CARD10, RAMP2, ITM2B, MYOG, LINC00320, ANP32D, PKP4, LOC389199, TMPRSS7, MTOR, NPCDR1, DACT2, SLED1, DEPDC7, VASP, SETP10, MRPL21, COLGALT2, TWF1, LITAF,
PNPO, KRTAP26-1, FXR1, LSMEM2, TDRD3, LOC100286895, NICOL1, NACC2, ABITRAM, C19orf25, MUC6, SLC9A2, ERMN, SHOX2, SLC6A9, IFNAR2, DHCR24, SLC12A2, PDGFA, CD8B, CLEC4M, TPSG1, DEFB135, HOXD3, SEC14L4,
FAN1, LINC02381, HBB, TLX2, LINC02249, ARHGEF37, SMURF1, SLC16A1, GNAO1, FREY1, PIP4K2A, MSANTD3, FGD2, VSIG10, QDPR, SVIP, ATG4C, POC1B, HSPA4, IL6, LINC01191, GAPDHS, LOC341378, CDR1, MYORG,
GREM1, MYL2, SCGB2A2, TTLL9, PLEKHH1

Low expression (683):
GNB2, SNX3, C1orf50, ADPRM, LINC00689, VPS52, PPP6R2, ZNF875, NCOA1, GOLGA2P10, TMEM131L, UBAC2, MIIP, LINC00900, SUGT1P3, LETMD1, LNX2, EIF3IP1, ADAMTS2, TMEM234, RCOR1, TYW2, NOP2, AKR1A1, RNF31,
EIPR1, LYSMD3, VRK3, ZNF77, KPTN, CFAP410, CTDNEP1, HADH, USP39, LINC00470, PCDHB4, CC2D2A, FCSK, IQCB1, TRA2B, KATNB1, ZSCAN20, NR2F6, WDR25, BET1L, ADSL, ABHD8, WDR18, LOC171391, SUV39H2,
METTL13, ZNF747, APAF1, CNOT8, ZNF32, TTLL1, NADK, SLC25A34, HDC, USPL1, OR2T27, SNX15, TMEM259, LARP1B, MIOS, AP4M1, CCAR2, ZNF384, KNTC1, TSC2, TMEM238, FAM107A, COP1, TOMM6, ZFTRAF1,
USP46-DT, ARFGAP3, STK11IP, LGALS3, MOSPD3, ATF6B, METTL6, TTC21A, ZNF774, LRFN4, POLD2, GAK, ATAD5, TM9SF2, WDR3, TRAF3IP2-AS1, GALM, AP1B1, BAD, ZNF398, RMND5B, GALNT1, ARMH1, DERL2, NRF1,
AGL, DGCR6L, RPUSD2, TMEM222, TEKT2, CC2D1A, TASP1, ZNF628, TP53BP1, TMEM68, ZNRF3, SPICE1, DALRD3, KIAA0753, ERI3, TOR1B, LOC401805, ZER1, ATP13A1, RANGRF, CRADD, SLC35H1, TRAPPC12, LONRF1, ALOX12B,
NUP35, DGCR6, PRRC2A, COG3, SMAD4, DNAH1, ZNF343, NRG4, EIF2B5, STK35, RXRB, ALS2, SPATC1, SUV39H1, ENKD1, NARF, COQ8A, THBS3, DCAF11, MTF2, NSMAF, KMT2B, POM121L8P, PRODH, HMGN4,
TTC8, DYRK1A, LIPH, IMMP1L, USP20, PPT2, AMY2A, CAD, RFX3, FHIP2A, BDH1, STK4, LOC100287728, TCTN1, EZH2, CPNE1, CDC42EP4, EAF2, MAD2L1BP, FAM219B, CPLANE2, ZNF544, POLR1C, NUDT16L1, VPS25,
PPIL6, RSBN1L, DUSP11, ADAM17, WDR73, OXNAD1, MPV17L, SLC25A11, TXN2, POLR3H, EIF2B1, BIN3, ST6GALNAC6, KCTD15, SLC66A2, ZNF584, TSTD2, ADCY6, WDR13, ST7L, KCTD6, SUGT1P4-STRA6LP-CCDC180, MED18, POU5F2, KDM4B,
LINC00526, LAT, B4GALNT4, LTA4H, ANKRD13D, LOC100289143, SLC25A24, CUL7, FBF1, ABHD17C, GID8, RGL2, CCNE1, NBAS, COQ6, FPGS, PER1, ENTR1, CPSF6, ZNF836, MAPK7, HOOK2, COMMD4, FLJ20712, OXSM,
ZNF335, LOC100287825, TUBA3C, RPRD1B, PILRA, TMEM231, CTBP2P4, CRTC1, ESS2, CNPY3, THAP12, TUBGCP6, CFAP96, PRMT5, CHRDL1, TRAPPC11, PAXIP1, SOX4, EXD3, ZNF17, DDX50, UBA2, ARPC2, INTS11, SMIM19,
ARHGEF33, ZNF7, TBC1D20, PRRT1, DCAF7, SRM, ANKRD54, EIF3F, ZSWIM1, MIEF1, NCAPH2, RNF7, TBC1D22B, FAM90A1, ZGLP1, TMEM254, DNAAF10, UBXN11, RCN2, PASK, AXIN2, CCDC154, SPATA33, THADA, ACCS,
TNPO2, VPS45, SAPCD1, INTS6L, TRARG1, TMEM205, CELF3, DGKA, AKIP1, GLMN, LRTM3, TMEM108, RFT1, IP6K1, LYPLA2P1, AKR7A2P1, ZNF358, MAP3K4, DHX8, EIF4G1, OGFOD2, CUL9, SAXO4, FIZ1, MPG,
PARP16, SPG21, SLK, CAPRIN2, ZNF497, COMMD1, PIGX, ASH1L-AS1, JAG2, MCM3AP, VHL, ASXL1, ANKHD1-EIF4EBP3, P4HTM, PTHLH, MLST8, GOLGA1, G2E3, TRMT2A, ODC1, DAG1, D2HGDH, LOC554206, PSMD9, STK25,
CEP192, TMEM67, SLC71A3P, MACROH2A2, LOC646903, TAF1C, ZMYND19, USP7, ARL4D, DHRS12, PPM1J, NR1H3, RMP64, ARFRP1, STK17B, GLDC, CCDC32, LRRC24, TMEM115, TSPAN17, E2F7, MRPS23, GPS1, WDR54, PPP1R15A,
SLC30A7, FAH, FAM50B, USP42, DNPH1, CRY2, TSNAXIP1, IFT46, MED16, RBM23, KCNK13, STX5, CHPF, HEMK1, HSD17B1, CLTC, TXNDC11, ABTB1, DUSP23, PPP1CB, RBM12, RRAGD, TXNDC16, ZNF564, NALCN,
UNC13B, SIN3A, BAHD1, IFT122, PUSL1, VARS2, AMT, DCP1B, SLC39A3, PDC, SNHG20, YAF2, MED9, MOK, UBA1, BRWD1, FAM27E5, GTF3C1, SETD6, E2F5, PLCG1, INTS6, KLHL26, DENND6B, DNAJB5,
RNF167, ZFTA, HNRNPLL, DPP7, RBBP4, TRMT44, SLC26A10P, LOC401127, ZNF280C, SEL1L3, TUB, STIP1, COX10, SFTPD, HIPK1, SSR4P1, RUVBL2, WDR90, TCP10L, SNHG11, KCTD1, MTA1, HDAC9, AUP1, PLXNB2,
BCL9L, LRRC42, PKP2, PIP5K1A, BTAF1, NAA80, TIMM44, LOC729732, ELK1, CCDC93, DLX1, ERCC3, IL17D, KDM3A, CATSPERQ, CSNK1E, PEX39, TFIP11, GNMT, CSNK2A2, SLC9A3-OT1, SLC33A2, RHOT2, TTC5, YARS2,
U2AF1L4, HROB, SLC29A4P1, GAA, RGS12, GP6, CTNNB1, AMY1B, AP3D1, ZBTB17, EPOR, PCDHB5, WDR77, E4F1, IPO9, PEF1, C22orf39, CMTM4, CHRNA6, SLITRK5, ZBTB48, NXF1, MVD, CSTPP1, HCFC1,
PIN4, PARP6, CYP4F35P, ATG2A, FAM184A, MCOLN1, C11orf58, WDR86-AS1, ARPC4, XPO5, EI24, CRYBG2, HIKESHI, RPA2, KANSL3, ABCB9, DEDD, GATA4, MED17, SLC25A38, HDHD3, NIP7, CDK8, LOC400684, CFAP20,
XKR4, NCBP2AS2, MST1, PHF21B, KDF1, PTGES2, MZF1, SESN2, NUP62CL, CRELD2, MIR7-3HG, CHTF8, ILF3, BUB1B, CHIT1, MGAT2, CD164L2, CALML4, RSAD1, ZNF717, RPUSD3, ALG1L1P, C1orf162, CHKB, ALKBH8,
CDH3, LPCAT1, ECHDC2, SNRPA, NT5C3A, NYAP1, NCLN, ACBD6, EED, ZNF26, NABP2, NRIP1, THSD7A, TTC27, OR1N2, SLC35E2B, TADA2B, STUB1, FOXRED2, PTK2B, TUBG2, STOML2, AMZ2, TIMM10, XRCC1,
MAMDC2, TMEM184A, EHBP1L1, AGAP4, BAIAP2, PARK7, CRLS1, ENTR1P2, IFT43, SQSTM1, MARCHF6, NT5C3B, ANAPC7, ADCY3, RCHY1, DNPEP, MTX1, SEC31B, PIGL, MARCHF5, TGFBRAP1, GTF3C2, CPT1B, PER2, PCDHB8,
PRRT3, SYCP2L, PPP1R16A, ENTPD7, HTRA2, ZNF500, FBXW9, TUBGCP2, LINC02145, AGK, COX18, THOC5, INTS10, LTK, NELFCD, RNF123, RNF111, ZNF148, HPCA, UBR4, YOD1, MRPS7, EIF4A1, ZIM2, IZUMO4,
ZSCAN26, RSPRY1, APEH, DNAJC30, CTSH, ARL5A, OVCA2, ZNF627, PUM2, PRMT1, SCAP, CDIPT, RBBP7, ZNF691, COG7, ZNF432, BTBD2, KHDC1, OVOL3, RIC8A, GSG1, DRICH1, NOP10, OSTN, PNMA1,
MYL6B, MATN4, IGF2BP1, KCTD2, BRICD5, COLGALT1, SEC61A1, TLCD3A, RNF115, RRAGA, COQ10A, NR4A3, LOC100287497, PKD1P1, FAM151A, BLOC1S4, ERCC6L2, NBPF4, VPS16, DVL3, TARBP1, STAG3L1, TTC19, FAM156A, BRD1,
FBXW4, PI4KB, FBXW5, HMGXB4, GPR83, FANCG, SLC25A42, ACTR3BP2, CXXC1, ZNF706, FOSL1, JMJD7-PLA2G4B, BAZ2A, SLX9, ENO1, C8orf44, RNF112, KCND3, AMMECR1L, MRC1, TM7SF3, HECTD2, KDM1A, THYN1, MAT1A,
CUL3, COQ8B, UBE3D, DECR2, MYNN, CRAT, TYK2, IGLL3P
